Organism: Homo sapiens
Source: Harmonizome dataset GeneRIF Biological Term Annotations
Set type: biological term
Association: gene-biological term associations from literature-supported statements describing functions of genes
Measurement: association by literature curation

Genes (7):
- GSDMA (gasdermin A)
- GSDMB (gasdermin B)
- GSDMC (gasdermin C)
- GSDMD (gasdermin D)
- LMO1 (LIM domain only 1)
- RUNX3 (RUNX family transcription factor 3)
- TGFB1 (transforming growth factor beta 1)

Set: gsdm
